Gene list: positive regulation of microtubule polymerization or depolymerization
Species: Homo sapiens
Database: Harmonizome dataset GO Biological Process Annotations 2015
Description: Any process that activates or increases the frequency, rate or extent of microtubule polymerization or depolymerization. (Gene Ontology, GO_0031112)
Link: http://amigo.geneontology.org/amigo/term/GO:0031112
Set type: biological process

Genes (14):
APC, ARL2, CAV3, CDKN1B, CLIP1, FES, KATNB1, MAPT, PSRC1, RGS2, SLAIN2, SPAST, STMN2, TRPV4
